Organism: Homo sapiens
Source: Harmonizome dataset GeneRIF Biological Term Annotations
Set type: biological term
Association: gene-biological term associations from literature-supported statements describing functions of genes
Measurement: association by literature curation

Genes (7):
- EGLN3 (egl-9 family hypoxia inducible factor 3)
- GAPDHS (glyceraldehyde-3-phosphate dehydrogenase, spermatogenic)
- HTT (huntingtin)
- MARVELD2 (MARVEL domain containing 2)
- TCP1 (t-complex 1)
- VHL (von Hippel-Lindau tumor suppressor)
- WRAP53 (WD repeat containing antisense to TP53)

Gene list: tric
A multisubunit ring-shaped complex that mediates protein folding in the cytosol without a cofactor. (Gene Ontology, GO_0005832)
